# Cd4+ T Single Positive (id:99)

Organism: Homo sapiens
Source: Enrichr library HuBMAP ASCT plus B augmented w RNAseq Coexpression
Set type: marker genes of a cell type
Resource: https://hubmapconsortium.github.io/ccf-asct-reporter/

Genes (126):
- ANXA1 (annexin A1)
- GPR65 (G protein-coupled receptor 65)
- CD53 (CD53 molecule)
- DENND2D (DENN domain containing 2D)
- IL2RB (interleukin 2 receptor subunit beta)
- SNX20 (sorting nexin 20)
- TRBV5-1 (T cell receptor beta variable 5-1)
- ID2 (inhibitor of DNA binding 2)
- TRBV7-2 (T cell receptor beta variable 7-2)
- P2RY10 (P2Y receptor family member 10)
- ICOS (inducible T cell costimulator)
- TRAV13-1 (T cell receptor alpha variable 13-1)
- TRBC1 (T cell receptor beta constant 1)
- CCL4 (C-C motif chemokine ligand 4)
- AP3M2 (adaptor related protein complex 3 subunit mu 2)
- RPL36A (ribosomal protein L36a)
- CD48 (CD48 molecule)
- PRDM1 (PR/SET domain 1)
- RPL17 (ribosomal protein L17)
- DUSP4 (dual specificity phosphatase 4)
- CKLF (chemokine like factor)
- CD247 (CD247 molecule)
- CD2 (CD2 molecule)
- CD96 (CD96 molecule)
- GIMAP4 (GTPase, IMAP family member 4)
- CD5 (CD5 molecule)
- TRGV10 (T cell receptor gamma variable 10 (non-functional))
- SELPLG (selectin P ligand)
- SIRPG (signal regulatory protein gamma)
- TRAT1 (T cell receptor associated transmembrane adaptor 1)
- TIGIT (T cell immunoreceptor with Ig and ITIM domains)
- IL7R (interleukin 7 receptor)
- TAGAP (T cell activation RhoGTPase activating protein)
- IL18RAP (interleukin 18 receptor accessory protein)
- PRF1 (perforin 1)
- IL10 (interleukin 10)
- SLAMF1 (signaling lymphocytic activation molecule family member 1)
- CD69 (CD69 molecule)
- CD40LG (CD40 ligand)
- GVINP1 (GTPase, very large interferon inducible pseudogene 1)
- GPR171 (G protein-coupled receptor 171)
- PTPRCAP (protein tyrosine phosphatase receptor type C associated protein)
- TRBV29-1 (T cell receptor beta variable 29-1)
- GZMA (granzyme A)
- CYTH4 (cytohesin 4)
- LIMS1 (LIM zinc finger domain containing 1)
- RGS1 (regulator of G protein signaling 1)
- ARHGAP30 (Rho GTPase activating protein 30)
- CORO1B (coronin 1B)
- RASAL3 (RAS protein activator like 3)
- GIMAP2 (GTPase, IMAP family member 2)
- ZAP70 (zeta chain of T cell receptor associated protein kinase 70)
- UBASH3A (ubiquitin associated and SH3 domain containing A)
- CEACAM21 (CEA cell adhesion molecule 21)
- GIMAP7 (GTPase, IMAP family member 7)
- CTLA4 (cytotoxic T-lymphocyte associated protein 4)
- TRBV2 (T cell receptor beta variable 2)
- TRBV19 (T cell receptor beta variable 19)
- PTPRC (protein tyrosine phosphatase receptor type C)
- TNFSF8 (TNF superfamily member 8)
- RNF19A (ring finger protein 19A, RBR E3 ubiquitin protein ligase)
- B2M (beta-2-microglobulin)
- CXCR3 (C-X-C motif chemokine receptor 3)
- PASK (PAS domain containing serine/threonine kinase)
- JAML (junction adhesion molecule like)
- NR3C1 (nuclear receptor subfamily 3 group C member 1)
- IL2RG (interleukin 2 receptor subunit gamma)
- GZMK (granzyme K)
- ITK (IL2 inducible T cell kinase)
- NKG7 (natural killer cell granule protein 7)
- ARHGAP9 (Rho GTPase activating protein 9)
- CCR7 (C-C motif chemokine receptor 7)
- GZMH (granzyme H)
- LTB (lymphotoxin beta)
- GPR174 (G protein-coupled receptor 174)
- CD3D (CD3 delta subunit of T-cell receptor complex)
- SP140 (SP140 nuclear body protein)
- TRAC (T cell receptor alpha constant)
- CYTIP (cytohesin 1 interacting protein)
- GPR183 (G protein-coupled receptor 183)
- S1PR4 (sphingosine-1-phosphate receptor 4)
- ITGAL (integrin subunit alpha L)
- TRAV12-3 (T cell receptor alpha variable 12-3)
- GRAP2 (GRB2 related adaptor protein 2)
- LSP1 (lymphocyte specific protein 1)
- KLF2 (KLF transcription factor 2)
- GMFG (glia maturation factor gamma)
- IL16 (interleukin 16)
- TRAF3IP3 (TRAF3 interacting protein 3)
- RGCC (regulator of cell cycle)
- EVI2B (ecotropic viral integration site 2B)
- GIMAP5 (GTPase, IMAP family member 5)
- SELL (selectin L)
- GIMAP1 (GTPase, IMAP family member 1)
- CD3E (CD3 epsilon subunit of T-cell receptor complex)
- PYHIN1 (pyrin and HIN domain family member 1)
- TBX21 (T-box transcription factor 21)
- GBP5 (guanylate binding protein 5)
- GIMAP6 (GTPase, IMAP family member 6)
- SH2D1A (SH2 domain containing 1A)
- TRBC2 (T cell receptor beta constant 2)
- BIN2 (bridging integrator 2)
- THEMIS (thymocyte selection associated)
- HCST (hematopoietic cell signal transducer)
- CD6 (CD6 molecule)
- IL10RA (interleukin 10 receptor subunit alpha)
- ABLIM1 (actin binding LIM protein 1)
- GNLY (granulysin)
- BTLA (B and T lymphocyte associated)
- KLRB1 (killer cell lectin like receptor B1)
- SASH3 (SAM and SH3 domain containing 3)
- CST7 (cystatin F)
- ADD3 (adducin 3)
- LCP2 (lymphocyte cytosolic protein 2)
- PDCD1 (programmed cell death 1)
- FCMR (Fc mu receptor)
- GZMB (granzyme B)
- TRDC (T cell receptor delta constant)
- TRAV12-2 (T cell receptor alpha variable 12-2)
- CD52 (CD52 molecule)
- DOK2 (docking protein 2)
- ARID5B (AT-rich interaction domain 5B)
- CAMK4 (calcium/calmodulin dependent protein kinase IV)
- CD28 (CD28 molecule)
- ALOX5AP (arachidonate 5-lipoxygenase activating protein)
- SLAMF6 (SLAM family member 6)
